Organism: Homo sapiens
Source: GenCC gene-disease validity submissions

Genes (2):
- F13A1: supportive (autosomal recessive, Orphanet) PMID:21738029
- F13B: supportive (autosomal recessive, Orphanet) PMID:21738029

Disease: congenital factor XIII deficiency
Identifier: MONDO:0018029
